Organism: Homo sapiens
Source: Rat Genome Database disease ontology annotations
Evidence codes: EXP inferred from experiment; IAGP association of genotype and phenotype

Genes annotated directly (2):
- ERGIC1 (endoplasmic reticulum-golgi intermediate compartment 1): EXP from CTD; IAGP from ClinVar; IAGP from OMIM; 1 more
- LGI4 (leucine rich repeat LGI family member 4): IAGP from ClinVar PMID:25741868

Disease: neurogenic-type arthrogryposis multiplex congenita-2
An arthrogryposis multiplex congenita that is characterized by congenital contractures at the elbows and knees, myopathy, absence of muscle spindles, congenital heart disease and spinal motor neuron depletion, and has material basis in autosomal recessive inheritance of homozygous mutation in the endoplasmic reticulum-golgi intermediate compartment protein 1 gene (ERGIC1) on chromosome region 5q35.
Identifier: DOID:0090124
Synonyms: AMC2; AMCN; AMC, neurogenic type; arthrogryposis multiplex congenita neurogenic type; neurogenic arthrogryposis multiplex congenita; neurogenic arthrogryposis multiplex congenita 2
Parent terms: is a arthrogryposis multiplex congenita
